Organism: Homo sapiens
Source: Enrichr library ChEA 2022
Set type: target genes near binding peaks of a transcription factor in ChIP experiments
Resource: https://maayanlab.cloud/chea3/

Genes (2966):
AAK1, AASDH, AASS, AATF, ABCA12, ABCB10, ABCC11, ABCD3, ABHD10, ABHD12, ABHD3, ABHD4, ABI2, ABL1, ABLIM1, ABT1, ABTB2, ACAA2, ACACA, ACAD11, ACADM, ACAP2, ACAT1, ACBD3, ACBD5,
ACBD6, ACIN1, ACOX1, ACP1, ACSF3, ACSL1, ACSL3, ACTB, ACTG1, ACTL6A, ACTN1, ACTN4, ACTR2, ACTR3, ACTR3B, ACVR2A, ACY1, ACY3, ADAM10, ADAM17, ADAM9, ADAMTS13, ADAMTS17, ADAMTS6, ADAR,
ADARB2, ADAT2, ADCY7, ADCY9, ADD1, ADD3, ADH5, ADIPOR2, ADK, ADORA2A, ADSL, AEBP2, AFF1, AFF3, AFF4, AFG2B, AFG3L2, AFTPH, AGA, AGL, AGPAT5, AGTPBP1, AHCTF1, AHDC1, AHI1,
AIDA, AIF1L, AIG1, AK1, AK2, AK3, AK5, AKAP13, AKAP8, AKAP8L, AKAP9, AKIRIN1, AKIRIN2, AKNA, AKR1A1, AKT3, ALCAM, ALDH18A1, ALDH3A2, ALDH9A1, ALDOA, ALG2, ALG5, ALG6, ALKBH5,
ALKBH8, ALOX5AP, AMD1, AMMECR1, AMOTL1, AMZ2, ANAPC5, ANGEL2, ANGPT1, ANK2, ANKHD1, ANKRD11, ANKRD12, ANKRD13C, ANKRD16, ANKRD17, ANKRD26, ANKRD28, ANKRD36, ANKRD36B, ANKRD37, ANKRD40, ANKRD44, ANKRD46, ANO6,
ANO8, ANP32A, ANP32B, ANP32E, ANXA2, ANXA5, ANXA7, AP2A2, AP2B1, AP3B1, AP3D1, AP3M2, AP4E1, APAF1, APBA1, APBB1IP, APBB2, APIP, APLP2, APOLD1, APP, APPBP2, ARAP2, ARCN1, ARF4,
ARF6, ARFGEF1, ARFIP1, ARGLU1, ARHGAP10, ARHGAP11A, ARHGAP11B, ARHGAP15, ARHGAP17, ARHGAP18, ARHGAP19, ARHGAP21, ARHGAP25, ARHGAP26, ARHGDIA, ARHGDIB, ARHGEF12, ARHGEF2, ARHGEF3, ARHGEF6, ARID1A, ARID1B, ARID2, ARID4A, ARID4B,
ARID5A, ARID5B, ARIH1, ARL1, ARL15, ARL3, ARL5A, ARL5B, ARL6IP1, ARL6IP5, ARL8B, ARMC2, ARMC8, ARNT, ARPC2, ARPC5, ARRDC3, ARRDC5, ARSK, ASAH1, ASAP2, ASB13, ASB3, ASCC3, ASH1L,
ASH2L, ASPH, ASPM, ASXL2, ATAD2, ATAD2B, ATAD5, ATE1, ATF2, ATF4, ATF6, ATF7, ATF7IP, ATG12, ATG16L2, ATG3, ATG4C, ATG5, ATIC, ATL2, ATP10A, ATP10D, ATP11B, ATP11C, ATP1B3,
ATP2A2, ATP2B4, ATP2C1, ATP6V1C1, ATP8A1, ATP8B4, ATP9B, ATRIP, ATRNL1, ATXN1, ATXN10, ATXN2, ATXN7, ATXN7L1, AURKA, AUTS2, AVEN, AZIN1, B2M, B3GALNT2, B3GALT4, B4GALT1, B4GALT4, BACH1, BACH2,
BAG1, BAG2, BAIAP2, BANF1, BANK1, BARD1, BAZ1A, BAZ1B, BAZ2B, BBC3, BBX, BCAP29, BCAS4, BCAT1, BCL11A, BCL2, BCL2L11, BCL2L13, BCL6, BCL7A, BCLAF1, BEND4, BHLHE41, BICC1, BICD1,
BID, BIN2, BIRC2, BIRC6, BLK, BLM, BLOC1S1, BLOC1S3, BMP2K, BMP8A, BMPR1A, BMPR2, BNIP2, BPGM, BRAF, BRD1, BRD2, BRF1, BRIP1, BRWD1, BSCL2, BSDC1, BTAF1, BTBD1, BTBD7,
BTD, BTG1, BTG2, BTG3, BTN3A1, BTN3A2, BTRC, BUB1, BUB1B, BUB3, BZW1, CA5A, CAB39, CACHD1, CACNA1C, CACNA2D4, CACNB4, CACYBP, CALCB, CALM2, CALR, CALU, CAMK1D, CAMK2D, CAMKK1,
CAMLG, CAND1, CANX, CAPN7, CAPRIN1, CAPZB, CARHSP1, CASD1, CASK, CASP3, CASP6, CASP8, CAT, CBFB, CBLB, CBLL1, CBR4, CBX3, CBX5, CBY3, CCDC121, CCDC134, CCDC138, CCDC14, CCDC34,
CCDC47, CCDC51, CCDC6, CCDC7, CCDC83, CCDC88A, CCDC90B, CCDC97, CCL28, CCNA2, CCNB1, CCNB2, CCNC, CCND3, CCNDBP1, CCNG2, CCNH, CCNJ, CCNL1, CCNT2, CCNYL1, CCPG1, CCT8, CD109, CD164,
CD19, CD244, CD2AP, CD37, CD4, CD44, CD46, CD47, CD48, CD70, CD81, CD9, CD96, CDC25A, CDC27, CDC42, CDC42BPG, CDC42EP3, CDC42SE2, CDC50A, CDC6, CDC73, CDCA4, CDCA7, CDK2AP1,
CDK5RAP3, CDK6, CDKL1, CDKL3, CDKN1A, CDKN1B, CDKN2AIP, CDKN2C, CDKN3, CDYL, CEACAM21, CEBPA, CEBPB, CELSR1, CENPF, CENPL, CENPM, CENPP, CENPV, CEP120, CEP135, CEP170, CEP250, CEP350, CEP55,
CEP63, CEP70, CEP76, CEP78, CETN3, CFL2, CFLAR, CGGBP1, CHCHD7, CHD1, CHD1L, CHD2, CHD3, CHD7, CHD9, CHEK1, CHIC2, CHKA, CHORDC1, CHPT1, CHRAC1, CHST11, CHSY1, CHUK, CIC,
CIITA, CIRBP, CITED2, CKAP5, CKS2, CLASP1, CLASP2, CLDND1, CLEC14A, CLEC2B, CLEC9A, CLIC1, CLIC4, CLIP1, CLK1, CLK4, CLMN, CLOCK, CLPTM1L, CLPX, CLSPN, CLSTN1, CLTC, CMC1, CMPK1,
CMTM7, CMTM8, CNBP, CNIH4, CNOT1, CNOT2, CNOT4, CNOT6L, CNOT8, CNTLN, COG2, COG4, COG8, COL15A1, COL22A1, COMMD1, COMMD10, COMMD3, COMT, COPB1, COPS2, COPS5, COPS6, COQ10B, COQ2,
COQ5, CORO1C, COTL1, COX18, COX7B, COXFA4, CPEB2, CPEB3, CPNE1, CPNE5, CPNE8, CPSF6, CPXM1, CRADD, CRCP, CREB1, CREB3L2, CREBZF, CRELD2, CREM, CRIM1, CRISPLD1, CRKL, CRLF3, CRNKL1,
CROCC, CRTAP, CRTC1, CRTC3, CRYM, CS, CSAD, CSGALNACT2, CSK, CSNK1A1, CSNK1E, CSNK1G1, CSNK1G3, CSPG4, CTBP2, CTBS, CTCF, CTDP1, CTDSPL2, CTH, CTNNAL1, CTNNB1, CTR9, CTSC, CTSS,
CTTN, CUL1, CUL3, CUX1, CXCR4, CXXC5, CYFIP1, CYFIP2, CYP27A1, CYP2R1, CYP4V2, CYP51A1, CYTH1, DAB2, DAD1, DALRD3, DBF4B, DBR1, DCAKD, DCBLD1, DCK, DCLK2, DCLRE1C, DCP1A, DCP1B,
DCP2, DCPS, DCTN5, DDAH1, DDAH2, DDHD1, DDHD2, DDI2, DDIT3, DDIT4, DDX1, DDX17, DDX18, DDX19B, DDX20, DDX21, DDX27, DDX31, DDX3X, DDX41, DDX46, DDX5, DDX52, DDX59, DDX6,
DEAF1, DECR1, DEGS1, DEK, DENND3, DENND4A, DENND4B, DENND5A, DEPDC1, DEPDC1B, DEPDC4, DERL1, DGCR2, DGKD, DGKZ, DHDDS, DHX15, DHX29, DHX9, DIAPH1, DIAPH2, DICER1, DIDO1, DIP2B, DIP2C,
DIS3L, DLAT, DLG1, DMTF1, DMWD, DMXL1, DMXL2, DNAH14, DNAJA2, DNAJA3, DNAJB14, DNAJB4, DNAJB6, DNAJC1, DNAJC10, DNAJC13, DNAJC17, DNAJC2, DNAJC24, DNAJC25-GNG10, DNAJC27, DNAJC7, DNAJC9, DNM1L, DNMT1,
DOCK10, DOCK11, DOCK7, DOK3, DONSON, DOT1L, DPH5, DPM1, DPT, DPY19L3, DPY19L4, DPYD, DPYSL2, DPYSL3, DR1, DRC10, DRC8, DRG1, DSCC1, DST, DTL, DTNA, DTNB, DTNBP1, DUSP1,
DUSP10, DUSP11, DUSP12, DUSP14, DUSP19, DUSP22, DUSP6, DUSP7, DUT, DYNC1H1, DYNC1LI1, DYNC2H1, DYRK1A, DYRK2, DYRK3, E2F3, E2F5, E2F7, E2F8, EBF1, ECHDC1, EDC3, EDEM1, EDEM3, EDIL3,
EEA1, EED, EEF1A1, EEF1G, EEFSEC, EFR3A, EGLN1, EGR1, EIF1, EIF2AK2, EIF2AK3, EIF2B5, EIF2S1, EIF2S2, EIF2S3, EIF3E, EIF3M, EIF4A1, EIF4A2, EIF4B, EIF4E, EIF4ENIF1, EIF4G2, EIF5, ELAC1,
ELAVL1, ELF1, ELF2, ELL3, ELMOD2, ELOVL5, ELOVL6, ELP3, ELP4, EMB, EMILIN2, ENC1, ENOPH1, ENPP4, EP400, EPB41, EPB41L2, EPC1, EPHA2, EPS15, EPS15L1, EPS8, ERC1, ERCC1, ERG,
ERGIC1, ERGIC2, ERH, ERI1, ERI2, ERLIN1, ERP44, ESCO1, ESR2, ETNK1, ETS1, ETS2, ETV6, EVL, EXO1, EXOC2, EXOC3, EXOC5, EXOC6, EXOSC10, EXOSC5, EXOSC6, EXOSC8, EYA1, EYA3,
EZH2, FABP5, FADS2, FAF1, FAF2, FAHD1, FAIM, FAM107B, FAM111B, FAM114A2, FAM117A, FAM120AOS, FAM120B, FAM135A, FAM162A, FAM43A, FAM53A, FAM53B, FAM78A, FAM81A, FAM8A1, FAM91A1, FANCA, FANCC, FANCE,
FANCL, FASTKD1, FAU, FBLN7, FBXL14, FBXL17, FBXL18, FBXL4, FBXL5, FBXO11, FBXO22, FBXO28, FBXO30, FBXO32, FBXO33, FBXO34, FBXO4, FBXO42, FBXO45, FBXO5, FBXO7, FBXO8, FBXW11, FBXW2, FBXW4,
FBXW7, FBXW8, FCER1G, FCHSD2, FDFT1, FDX1, FEM1B, FEM1C, FES, FGD3, FGD6, FGFBP3, FH, FHL1, FIBP, FIP1L1, FKBP15, FKBP3, FKBP5, FKBP7, FLI1, FLT1, FLT3, FMNL1, FMNL2,
FMNL3, FNBP1, FNBP1L, FNBP4, FNDC3A, FNIP1, FNTA, FNTB, FOSL2, FOXJ3, FOXN2, FOXO3, FOXP1, FRAT1, FRAT2, FRMD4A, FRMD4B, FRRS1, FRS2, FRY, FRYL, FSD1L, FUBP1, FURIN, FUT4,
FUT8, FYN, FYTTD1, FZD1, FZD3, G2E3, G3BP1, G3BP2, GAB1, GAB2, GAB3, GABARAP, GABPA, GABPB1, GABPB2, GABRG3, GAK, GALC, GALNT1, GALNT2, GALNT7, GAN, GAPDH, GAR1, GART,
GAS1, GAS7, GATAD2B, GATC, GBE1, GCLC, GCLM, GCNT1, GCNT2, GDF11, GDI2, GEMIN6, GFOD1, GFPT1, GHR, GHRL, GIGYF2, GIN1, GINS1, GJC1, GLB1, GLCCI1, GLG1, GLMN, GLRX,
GLRX2, GLS, GLT8D1, GLUD1, GMCL1, GMNN, GMPS, GNA12, GNA13, GNA15, GNAI1, GNAI3, GNAQ, GNAS, GNB1, GNB4, GNG2, GNG5, GNL2, GNPNAT1, GNPTAB, GOLGA4, GOLIM4, GOLM1, GOLPH3,
GON4L, GORASP2, GOSR1, GP9, GPATCH8, GPBP1, GPBP1L1, GPC6, GPHN, GPM6B, GPR150, GPR176, GPR63, GPT2, GPX1, GRB10, GRB2, GREM1, GRK7, GRSF1, GSK3B, GSPT1, GSR, GSTO1, GTF2A1,
GTF2A2, GTF2B, GTF2E2, GTF2I, GTF3C2, GTF3C5, GTPBP8, GTSE1, GUF1, GYPC, H6PD, HACL1, HADH, HADHA, HARS2, HAT1, HBEGF, HBP1, HDAC1, HDAC2, HDAC7, HDAC9, HDGF, HDHD2, HDLBP,
HEATR1, HEATR5B, HEATR6, HEBP1, HECA, HECTD1, HECW1, HEG1, HELB, HELLS, HERC4, HERPUD1, HEXB, HEXIM1, HHEX, HIBCH, HIF1A, HINT1, HINT3, HIPK1, HIPK2, HIPK3, HIVEP2, HIVEP3, HK1,
HK2, HLX, HMBOX1, HMGA2, HMGB1, HMGB2, HMGCR, HMGCS1, HMGN1, HMGN3, HMX3, HNRNPA3, HNRNPC, HNRNPD, HNRNPF, HNRNPH1, HNRNPK, HNRNPL, HNRNPR, HNRNPU, HNRNPUL2, HOMER1, HOMER2, HOXA3, HP1BP3,
HPS4, HPSE2, HS2ST1, HSD17B12, HSDL2, HSF2, HSH2D, HSP90AB1, HSP90B1, HSPA1A, HSPA1B, HSPA4, HSPA4L, HSPA5, HSPA8, HSPB7, HSPBAP1, HSPD1, HSPH1, HTATSF1, HTRA2, HYLS1, IBTK, ICAM2, ID2,
ID3, IDI1, IER2, IER5, IFI16, IFI30, IFIH1, IFNAR1, IFNAR2, IFNGR1, IFNGR2, IFT122, IFT140, IFT25, IFT56, IFT74, IGF1R, IGF2BP3, IGFBP7, IGLL1, IKZF1, IKZF2, IKZF5, IL10RB, IL15RA,
IL6ST, IL7R, ILF3, ILK, IMP3, IMPDH2, ING2, ING4, INO80, INO80C, INO80D, INPP4B, INPP5D, INPP5F, INSIG2, INSR, INTS12, INTS2, IP6K1, IPCEF1, IPMK, IPO4, IPO7, IQCB1, IQGAP1,
IRAK1BP1, IRAK2, IRAK3, IRF1, IRF2, IRF2BP2, IRF3, IRF4, IRF5, IRF8, IRS1, IRX5, ISCA1, ISL2, ITFG1, ITGA2, ITGA4, ITGAE, ITGAV, ITGB1, ITGB1BP1, ITGB2, ITGB3BP, ITGB5, ITGB7,
ITGB8, ITM2B, ITPKB, ITPR1, ITPR2, ITPRIP, ITPRIPL1, ITSN2, JAK1, JAK2, JAM2, JARID2, JMJD1C, JMJD6, JMY, JOSD1, JTB, JUN, JUND, KAT2B, KATNAL1, KAZALD1, KBTBD3, KCMF1, KCNAB2,
KCNH6, KCNIP2, KCNK10, KCNK12, KCNK3, KCNMB4, KCNQ1, KCNQ5, KCNS3, KCTD12, KCTD20, KCTD3, KGD4, KHDC1, KHDRBS1, KHDRBS2, KIAA1586, KIAA1958, KIAA2013, KIDINS220, KIF11, KIF13A, KIF14, KIF15, KIF18A,
KIF20A, KIF20B, KIF21A, KIF22, KIF23, KIF24, KIF2A, KIF4A, KIF5B, KIFC1, KIT, KLF16, KLF3, KLF7, KLF9, KLHDC2, KLHDC4, KLHL11, KLHL14, KLHL15, KLHL18, KLHL20, KLHL22, KLHL24, KLHL25,
KLHL28, KLHL6, KLHL8, KLHL9, KLRC2, KLRK1, KPNA1, KPNA4, KPNA5, KRAS, KREMEN1, KRIT1, KTN1, L3MBTL3, L3MBTL4, LAIR1, LAMC1, LAMP3, LAPTM4A, LAPTM4B, LAPTM5, LARP1, LARP4, LARS2, LASP1,
LAT2, LATS1, LBR, LCK, LCN6, LCOR, LCORL, LCP1, LCP2, LDB3, LDHA, LDHB, LDLRAP1, LEF1, LEMD3, LENG8, LEO1, LEPROTL1, LETM1, LGI4, LGTN, LHPP, LIG3, LIMA1, LIMD1,
LIMS2, LIN28B, LIN54, LIN7C, LINGO3, LINS1, LIPC, LIPT1, LITAF, LMBRD2, LMNA, LMNB1, LMNB2, LMO2, LMO4, LNPEP, LNX2, LPAR5, LPIN1, LPIN2, LPP, LPXN, LRBA, LRCH1, LRCH3,
LRCH4, LRIG1, LRP5, LRP6, LRRC1, LRRC27, LRRC40, LRRC41, LRRC58, LRRC8B, LRRC8C, LRRC8D, LRRCC1, LRRFIP2, LRRK1, LSM1, LSM14A, LSM14B, LSM8, LSS, LTBP3, LUC7L2, LYN, LYPD6B, LYPLA1,
LYRM2, LYSMD3, M6PR, MACF1, MAD2L1, MAFG, MAGI1, MAGI3, MAGOHB, MAK16, MAML1, MAML3, MAN1A2, MAN2A1, MAN2A2, MANBA, MANEA, MAP1LC3B2, MAP2K1, MAP2K5, MAP3K1, MAP3K14, MAP3K19, MAP3K2, MAP3K4,
MAP3K5, MAP3K8, MAP4, MAP4K3, MAP4K4, MAP4K5, MAP7D1, MAP9, MAPK1, MAPK14, MAPK1IP1L, MAPK6, MAPK8IP3, MAPKAP1, MAPKAPK5, MAPKBP1, MAPRE2, MARCHF5, MARCHF6, MARCHF7, MARCHF8, MARCKS, MARK1, MARK3, MARVELD1,
MAT2A, MAT2B, MATR3, MAX, MAZ, MBNL1, MBNL3, MBOAT1, MBP, MCAT, MCCC1, MCEE, MCFD2, MCL1, MCM2, MCM3AP, MCM5, MCM9, MCOLN2, MDFIC, MDGA2, MDH1, MDM2, MDN1, MED12L,
MED13, MED13L, MED17, MED21, MED27, MED30, MEF2A, MEF2C, MEF2D, MEGF6, MEIS1, MEIS2, MELK, MEMO1, METAP1, METAP2, METTL2A, METTL3, METTL8, METTL9, MEX3C, MFAP1, MFF, MFN1, MFSD8,
MGA, MGAT4A, MGAT5, MGST2, MICAL1, MID1IP1, MIDN, MIER1, MIER3, MINPP1, MIPOL1, MKKS, MKLN1, MKRN2, MLH1, MLH3, MLLT10, MLLT6, MMAA, MMADHC, MMP11, MMP14, MMP16, MND1, MON2,
MORC3, MORN3, MPRIP, MPZL1, MRC2, MRFAP1, MRFAP1L1, MRPL1, MRPL13, MRPL17, MRPL22, MRPL33, MRPL44, MRPL48, MRPL50, MRPL53, MRPS16, MRPS18C, MRPS27, MRPS30, MRPS35, MSH2, MSI2, MSL2, MSRA,
MTA2, MTAP, MTDH, MTF2, MTHFD1, MTHFD2, MTHFD2L, MTIF2, MTIF3, MTMR10, MTMR12, MTMR14, MTMR2, MTO1, MTR, MTRF1L, MTRR, MUTYH, MYB, MYC, MYCBP2, MYD88, MYH9, MYL12A, MYL12B,
MYLIP, MYLK, MYO18A, MYO1B, MYO1C, MYO1E, MYO1F, MYO5C, MYO9B, N4BP2L1, NAB1, NACA, NAGK, NAP1L1, NAP1L4, NARS2, NASP, NAT10, NAV2, NBN, NBPF1, NBPF8, NCBP1, NCBP2, NCF4,
NCK1, NCK2, NCOA2, NCOA3, NCOR1, NCOR2, NCSTN, NDE1, NDEL1, NDRG1, NDUFA12, NDUFAF1, NDUFAF2, NDUFAF3, NDUFB1, NDUFB2, NDUFB4, NDUFB9, NDUFC1, NDUFC2, NDUFS1, NDUFS5, NDUFV2, NDUFV3, NECAP2,
NEDD1, NEDD4, NEK1, NEK6, NEK7, NEK9, NETO2, NEURL1B, NEURL2, NEXN, NF1, NFAT5, NFATC2, NFATC3, NFE2L1, NFIC, NFIL3, NFKB1, NFKBIL1, NFKBIZ, NFS1, NFU1, NFX1, NFYA, NFYB,
NGLY1, NGRN, NHLRC2, NIN, NINJ2, NIPA2, NIPBL, NIPSNAP3A, NIPSNAP3B, NKRF, NKTR, NLN, NLRC5, NLRP3, NME1-NME2, NNT, NOC2L, NOG, NOL11, NOL7, NOP14, NOP2, NOP56, NOP58, NOTCH2,
NPAT, NPEPPS, NPM1, NR1H3, NR2C2, NR3C1, NR4A2, NR6A1, NSMAF, NSUN2, NSUN6, NT5C2, NT5E, NUBPL, NUCKS1, NUCLEOLIN, NUDC, NUDCD2, NUDT3, NUDT5, NUDT6, NUDT9, NUFIP2, NUMA1, NUP160,
NUP188, NUP205, NUP210, NUP43, NUP85, NUP88, NUP93, NVL, NXT1, OAZ1, OCIAD1, ODF2L, OFD1, OGT, OIP5, OLA1, OPN3, ORAI1, ORMDL1, OSBPL11, OSBPL7, OSBPL8, OSGEP, OSGEPL1, OSGIN2,
OTUB2, OTUD1, OTUD4, OTUD6B, OXCT1, OXSM, P2RY1, P2RY8, P4HA1, P4HB, PABPC4, PACS1, PACSIN2, PAFAH1B1, PAIP1, PAK1, PAK2, PALLD, PAN3, PANK3, PANX1, PAPOLA, PAPOLG, PAPSS1, PARK7,
PARL, PARP1, PARP14, PARP15, PARP16, PARP8, PATZ1, PAWR, PAX5, PAX6, PAX8, PAXIP1, PBK, PBLD, PBRM1, PBX1, PBX3, PCBP1, PCBP2, PCDH18, PCDHGA2, PCM1, PCMT1, PCNA, PCNP,
PCNT, PCYOX1, PCYT1A, PDCD2, PDCD4, PDCD6, PDCD6IP, PDE12, PDE3B, PDE4DIP, PDE6D, PDE7A, PDGFB, PDIA3, PDIA5, PDIK1L, PDLIM5, PDPK1, PDS5A, PDS5B, PDSS2, PDXDC1, PDZD8, PEBP1, PELI1,
PELI2, PER3, PEX1, PEX12, PEX13, PEX14, PFDN2, PFKL, PFKP, PFN4, PGAP1, PGGT1B, PGM1, PGM2, PGRMC2, PHACTR1, PHACTR4, PHC2, PHC3, PHF10, PHF12, PHF19, PHF2, PHF21A, PHF3,
PHF6, PHGDH, PHIP, PHKB, PHLDB1, PHTF1, PHTF2, PHYHD1, PI4KA, PIAS1, PIAS2, PIBF1, PICALM, PIGB, PIGF, PIGK, PIGM, PIGN, PIK3AP1, PIK3C2B, PIK3C3, PIK3CA, PIK3CD, PIK3CG, PIK3R1,
PIK3R3, PIM3, PIP5K1A, PISD, PITPNC1, PIWIL4, PJA2, PKD2, PKIG, PKN2, PKNOX1, PLA2G4A, PLAA, PLCG2, PLCL2, PLCXD2, PLD1, PLD6, PLEK, PLEKHA3, PLEKHA5, PLEKHF2, PLEKHO1, PLK4, PLOD1,
PLXDC2, PLXNC1, PM20D2, PMM2, PMPCB, PMVK, PNLDC1, PNMA1, PNN, PNO1, PNRC2, POFUT3, POFUT4, POGZ, POLA1, POLD3, POLDIP3, POLE2, POLG2, POLQ, POLR1B, POLR1C, POLR2E, POLR3C, POLR3K,
POMP, POMZP3, PON2, POU2F1, PPA1, PPA2, PPARD, PPAT, PPCDC, PPFIA1, PPFIBP1, PPIB, PPIG, PPIH, PPIL1, PPIL3, PPM1B, PPM1D, PPM1F, PPM1G, PPM1K, PPM1L, PPP1CB, PPP1CC, PPP1R10,
PPP1R12A, PPP1R13B, PPP1R15B, PPP1R16B, PPP1R9B, PPP2R1B, PPP2R2A, PPP2R5A, PPP2R5C, PPP3CA, PPP3CB, PPP3CC, PPP3R1, PPTC7, PRC1, PRDM10, PRDM11, PRDM2, PRDX1, PRDX6, PREX1, PRICKLE1, PRICKLE2, PRIM1, PRIM2,
PRKAA1, PRKACB, PRKAG2, PRKAR1A, PRKAR2A, PRKCE, PRKCH, PRKCQ, PRKDC, PRKG1, PRKX, PRMT2, PRMT3, PRMT6, PROM1, PRPF3, PRPF38B, PRPF39, PRPF40A, PRPSAP2, PRRC1, PSAP, PSAT1, PSD3, PSEN1,
PSIP1, PSMA1, PSMA4, PSMA5, PSMB2, PSMC5, PSMC6, PSMD12, PSMD14, PSMD6, PSME4, PSMG1, PSPC1, PSPH, PTAFR, PTAR1, PTBP2, PTCD2, PTCH1, PTEN, PTGER4, PTGES2, PTGES3, PTGR2, PTK2,
PTK2B, PTK7, PTMA, PTP4A1, PTP4A2, PTPMT1, PTPN1, PTPN12, PTPN13, PTPN14, PTPN18, PTPN4, PTPN6, PTPN9, PTPRC, PTPRD, PTPRG, PTPRK, PTPRR, PTS, PTTG1, PTTG1IP, PUM1, PUM2, PURA,
PURB, PXK, PYGB, QDPR, QKI, QPRT, QSER1, QTGAL, QTMAN, QTRT1, R3HDM1, RAB10, RAB11A, RAB14, RAB17, RAB18, RAB21, RAB27A, RAB30, RAB33B, RAB3A, RAB40B, RAB9A, RABGAP1L, RABGEF1,
RABL2A, RAD1, RAD21, RAD23B, RAD50, RAD51, RAD51C, RAD52, RAD54B, RAD54L2, RAF1, RAI1, RALBP1, RAN, RANBP2, RANBP9, RANGAP1, RAP1A, RAP1B, RAP1GDS1, RAP2A, RAP2B, RAPGEF1, RAPGEF6, RARA,
RARG, RASAL2, RASD2, RASGRP2, RASGRP3, RASSF1, RASSF3, RASSF5, RAVER2, RB1, RB1CC1, RBBP6, RBBP8, RBKS, RBL1, RBL2, RBM12B, RBM15, RBM25, RBM26, RBM33, RBM34, RBM39, RBM4, RBM43,
RBM5, RBM6, RBMS1, RBMX, RC3H2, RCBTB2, RCC1, RCHY1, RCL1, RCSD1, RDX, RECK, REEP1, REL, RELT, RERE, REST, REV1, REV3L, RFC1, RFC4, RFTN1, RFX2, RFX3, RFX7,
RFXAP, RGL1, RGMB, RGPD2, RGS1, RGS12, RGS2, RGS20, RHBDF1, RHEB, RHOA, RHOBTB1, RHOBTB3, RHOF, RHOH, RHOQ, RIF1, RILPL2, RIN3, RIOK2, RIPK2, RNASEH1, RNASEH2B, RNASET2, RNF10,
RNF11, RNF111, RNF113A, RNF114, RNF121, RNF125, RNF130, RNF135, RNF138, RNF139, RNF145, RNF146, RNF149, RNF168, RNF169, RNF170, RNF19A, RNF19B, RNF2, RNF220, RNF34, RNF38, RNF44, RNF7, RNFT1,
ROBO1, ROCK1, RPL13, RPL13A, RPL21, RPL22, RPL23, RPL27, RPL27A, RPL30, RPL31, RPL36, RPL36AL, RPL37, RPL4, RPL5, RPL9, RPRD1A, RPRD2, RPS12, RPS14, RPS15A, RPS20, RPS27, RPS27A,
RPS27L, RPS29, RPS6, RPS6KA1, RPS6KA2, RPS6KA3, RPS6KB1, RPS8, RPUSD2, RRAGA, RRAS2, RREB1, RRM1, RRM2, RRM2B, RSAD1, RSBN1, RSBN1L, RSL1D1, RSRC2, RTF1, RTN3, RTN4, RTN4R, RTTN,
RUFY1, RUNDC1, RUNX1, RUNX2, RWDD1, RYBP, S100A10, S1PR4, SACM1L, SACS, SAE1, SAG, SAMD4A, SAMD8, SAMHD1, SAP30, SAR1B, SART3, SASH1, SATB1, SAV1, SBF2, SBK1, SCAMP1, SCAND1,
SCARA5, SCARB2, SCCPDH, SCFD1, SCLT1, SCML4, SCO1, SCRIB, SCYL3, SDC3, SDCBP, SDHA, SEC11A, SEC22C, SEC23A, SEC23IP, SEC24A, SEC24B, SEC31A, SEC62, SEC63, SELPLG, SEMA3A, SENP1, SENP5,
SENP6, SENP7, SEPSECS, SEPTIN11, SEPTIN6, SEPTIN9, SERBP1, SERINC5, SERP1, SERTAD2, SERTAD3, SESN1, SESTD1, SET, SETD2, SETD3, SETD5, SETD7, SF3B1, SF3B2, SF3B5, SFPQ, SFT2D1, SFT2D3, SFXN4,
SGK1, SGMS1, SGPP1, SH2B3, SH3BGRL3, SH3BP2, SH3GLB1, SH3RF1, SH3TC1, SHB, SHC4, SHOC2, SHPRH, SIAH1, SIAH2, SIK2, SIPA1L3, SIRT1, SLAIN1, SLAIN2, SLAMF1, SLBP, SLC11A2, SLC12A2, SLC12A6,
SLC16A1, SLC16A3, SLC17A5, SLC19A2, SLC1A4, SLC1A5, SLC20A1, SLC20A2, SLC25A17, SLC25A21, SLC25A23, SLC25A24, SLC25A3, SLC25A32, SLC25A36, SLC25A40, SLC25A42, SLC27A1, SLC27A2, SLC27A3, SLC2A1, SLC2A13, SLC2A3, SLC30A6, SLC33A1,
SLC35A1, SLC35A3, SLC35D1, SLC35F2, SLC35F5, SLC38A1, SLC38A2, SLC39A1, SLC39A10, SLC39A11, SLC39A8, SLC39A9, SLC43A2, SLC44A1, SLC6A6, SLC7A11, SLC7A5, SLC7A6, SLC8A1, SLFN11, SLIT3, SLK, SLMAP, SLTM, SMAD1,
SMAD2, SMAD4, SMAP1, SMAP2, SMARCA2, SMARCA5, SMARCC1, SMARCD2, SMC2, SMC4, SMC5, SMC6, SMG6, SMPD4, SMURF1, SMYD3, SMYD4, SNAPC1, SND1, SNRNP27, SNRPA, SNRPA1, SNRPD2, SNRPE, SNRPF,
SNRPG, SNTB1, SNW1, SNX1, SNX13, SNX14, SNX18, SNX25, SNX29, SNX30, SNX5, SNX6, SOCS6, SOD1, SOD2, SOS1, SOS2, SOX11, SOX4, SP100, SPAG5, SPAG9, SPAST, SPATA13, SPATS2,
SPCS3, SPEN, SPG11, SPG21, SPI1, SPIN1, SPIN4, SPN, SPRED1, SPRY2, SPRY4, SPRYD4, SPSB1, SPTB, SPTBN1, SPTLC2, SQLE, SRGN, SRI, SRP54, SRP72, SRP9, SRPK1, SRPRB, SS18,
SS18L1, SSB, SSBP2, SSH1, SSH2, SSR1, ST13, ST3GAL1, ST3GAL3, ST6GAL1, ST7L, ST8SIA4, ST8SIA6, STAG1, STAG2, STAM, STAM2, STAMBPL1, STARD4, STAT1, STAU1, STAU2, STC2, STIL, STIM1,
STIM2, STK10, STK17A, STK17B, STK35, STK38, STK39, STOM, STRADA, STRAP, STRN, STT3B, STX17, STX1A, STX7, STX8, STXBP3, STXBP5, STYX, SULT1A1, SUPT16H, SUPT3H, SUPT4H1, SUV39H2, SUZ12,
SYK, SYNCRIP, SYNE2, SYNGR1, SYPL1, SYT1, SYT15, SYT2, TACC1, TAF10, TAF11, TAF12, TAF15, TAF3, TAF5, TAF5L, TAF6L, TAGAP, TANK, TAOK3, TAPBPL, TAPT1, TAS2R14, TATDN3, TBC1D1,
TBC1D10C, TBC1D14, TBC1D15, TBC1D20, TBC1D22A, TBC1D2B, TBC1D30, TBC1D4, TBC1D5, TBC1D7, TBC1D8, TBC1D9, TBCA, TBCC, TBCD, TBK1, TBKBP1, TBL1XR1, TBL3, TBXAS1, TCF12, TCF3, TCF7, TCHP, TCL1A,
TCP1, TCP11L1, TDRD3, TEC, TEP1, TERF2IP, TES, TESK1, TET2, TET3, TEX10, TEX2, TEX264, TFAM, TFAP2A, TFEB, TFRC, TG, TGFBR2, THAP1, THAP4, THAP5, THG1L, THOC1, THOC5,
THOC7, THRAP3, THUMPD2, THUMPD3, TIA1, TIAM1, TICAM1, TIFA, TIGD6, TIMM9, TINF2, TIPARP, TIPIN, TJP2, TLCD1, TLE4, TLK1, TLK2, TLN1, TM2D3, TM7SF3, TM9SF3, TMC6, TMCC3, TMCO1,
TMED5, TMEM107, TMEM116, TMEM117, TMEM123, TMEM131, TMEM14C, TMEM154, TMEM165, TMEM179B, TMEM183A, TMEM184B, TMEM184C, TMEM192, TMEM223, TMEM38B, TMEM41A, TMEM41B, TMEM44, TMEM50B, TMEM62, TMEM64, TMEM65, TMEM68, TMEM70,
TMEM87A, TMEM87B, TMF1, TMLHE, TMOD3, TMPO, TMSB4X, TMT1A, TMX1, TMX4, TNIP2, TNKS2, TNPO1, TNPO3, TNR, TNRC6B, TOB1, TOB2, TOM1, TOMM20, TOMM5, TOP1, TOP2A, TOP2B, TOR1AIP1,
TOX, TP53BP2, TPBG, TPD52L2, TPH2, TPK1, TPM3, TPR, TPST1, TRA2A, TRA2B, TRABD, TRAF3, TRAF3IP2, TRAF6, TRAFD1, TRAK1, TRAM1, TRAPPC6B, TRDMT1, TRHDE, TRIB2, TRIM23, TRIM24, TRIM25,
TRIM27, TRIM33, TRIM35, TRIM36, TRIM37, TRIM38, TRIM5, TRIM52, TRIM58, TRIM59, TRIM72, TRIM8, TRIM9, TRIO, TRIP4, TRMT61B, TRNAU1AP, TRPM2, TRPM7, TRUB1, TSC22D1, TSC22D2, TSEN15, TSHZ1, TSLIG1,
TSLIG3A, TSN, TSNAX, TSPAN13, TSPAN14, TSPYL1, TTBK2, TTC13, TTC14, TTC17, TTC21B, TTC3, TTC33, TTC39C, TTC7A, TTF1, TTF2, TTL, TTPA, TUBA1A, TUBA1B, TUBA8, TUBB, TUBB3, TUBB6,
TUBGCP5, TUBGCP6, TWF1, TWF2, TWIST1, TWSG1, TXLNA, TXN, TXNDC12, TXNDC16, TXNDC5, TXNDC9, TXNL1, TXNRD1, UAP1, UBA2, UBA3, UBA6, UBAP2, UBASH3B, UBE2B, UBE2D2, UBE2D3, UBE2E1, UBE2E3,
UBE2F, UBE2H, UBE2K, UBE2N, UBE2Q1, UBE2Q2, UBE2V1, UBE3A, UBE4A, UBL3, UBL7, UBN2, UBP1, UBQLN1, UBQLN2, UBR4, UBR5, UBR7, UBTF, UBXN11, UBXN2A, UBXN7, UCHL5, UCK2, UGCG,
UGDH, UGT3A2, UHRF1, UHRF2, UIMC1, UNC45A, UNC5B, UNC93B1, UNG, UNK, UPF1, UPF2, URB1, USO1, USP1, USP10, USP12, USP13, USP15, USP16, USP22, USP24, USP25, USP3, USP33,
USP34, USP37, USP38, USP4, USP43, USP45, USP47, USP48, USP53, USP6NL, USP7, USP9X, UST, UTP18, UTP3, UVRAG, UXS1, VAMP5, VAMP8, VAPA, VAT1L, VAV3, VCL, VCPIP1, VDAC1,
VDAC2, VDAC3, VGLL4, VHL, VLDLR, VPREB1, VPS13A, VPS13B, VPS13C, VPS13D, VPS26A, VPS29, VPS33A, VPS35, VPS37A, VPS37B, VPS45, VPS4B, VPS54, VRK1, VRK2, VRK3, WAC, WASF1, WASF2,
WASF3, WASL, WBP11, WBP4, WDFY4, WDHD1, WDR1, WDR12, WDR26, WDR27, WDR33, WDR37, WDR4, WDR43, WDR44, WDR47, WDR7, WDR74, WDR75, WDR76, WDR82, WDR86, WDR91, WEE1, WHAMM,
WIPF1, WNK1, WRNIP1, WSB1, WTAP, WWC2, WWC3, WWOX, XBP1, XPO1, XPO5, XPO6, XPO7, XPOT, XPR1, XRCC1, XRCC6, XRN1, XYLT1, YAF2, YAP1, YLPM1, YME1L1, YPEL2, YTHDC1,
YTHDF3, YWHAE, YWHAQ, YWHAZ, YY1AP1, ZBED5, ZBTB10, ZBTB11, ZBTB2, ZBTB25, ZBTB26, ZBTB3, ZBTB33, ZBTB35, ZBTB41, ZC3H11A, ZC3H12C, ZC3H12D, ZC3H15, ZC3H4, ZC3H6, ZC3H7A, ZC3H7B, ZC3HAV1, ZC3HAV1L,
ZC4H2, ZCCHC2, ZCCHC3, ZCCHC7, ZCCHC8, ZCCHC9, ZDBF2, ZDHHC14, ZDHHC17, ZDHHC2, ZDHHC5, ZEB2, ZFAND1, ZFAND5, ZFC3H1, ZFP30, ZFP36L1, ZFP36L2, ZFP91, ZFPM2, ZFR, ZFX, ZFYVE16, ZFYVE9, ZGPAT,
ZHX2, ZMAT3, ZMAT5, ZMIZ1, ZMPSTE24, ZMYM5, ZMYM6, ZMYND11, ZMYND12, ZMYND8, ZNF10, ZNF100, ZNF138, ZNF143, ZNF146, ZNF148, ZNF184, ZNF19, ZNF197, ZNF217, ZNF22, ZNF232, ZNF253, ZNF277, ZNF280C,
ZNF280D, ZNF292, ZNF326, ZNF331, ZNF33B, ZNF367, ZNF395, ZNF398, ZNF407, ZNF410, ZNF423, ZNF425, ZNF430, ZNF431, ZNF443, ZNF451, ZNF462, ZNF487, ZNF493, ZNF496, ZNF503, ZNF506, ZNF516, ZNF519, ZNF529,
ZNF546, ZNF566, ZNF569, ZNF573, ZNF616, ZNF622, ZNF638, ZNF639, ZNF644, ZNF652, ZNF655, ZNF688, ZNF689, ZNF700, ZNF704, ZNF706, ZNF708, ZNF714, ZNF718, ZNF730, ZNF738, ZNF76, ZNF772, ZNF780A, ZNF780B,
ZNF799, ZNF800, ZNF804A, ZNF808, ZNF84, ZNF91, ZNF92, ZNFX1, ZNHIT6, ZNRF1, ZNRF2, ZRSR2, ZSCAN12, ZSCAN2, ZSWIM7, ZZZ3

Gene list: AF4 26711339 ChIP-Seq SEM Human Blood Leukemia
Study: PMID:26711339
